Disease: factor VIII deficiency
Species: Xenopus laevis
Database: Alliance of Genome Resources disease annotations
Description: A hemophilia that has material basis in Factor VIII deficiency, which results in the formation of fibrin deficient clots which makes coagulation much more prolonged.
Identifier: DOID:12134
Synonyms: classic hemophilia; classic hemophilia A; classic hemophilias; congenital factor 8 deficiency; congenital factor VIII deficiency; congenital factor VIII disorder
Parent terms: is a hemophilia; is a X-linked recessive disease; is a hemorrhagic disease; is a Inherited Blood Coagulation Disease; is a Coagulation Protein Disorders
Evidence codes: IEA electronic annotation

Associated genes (22):
- c3.L (complement C3 L homeolog): marker via orthology, IEA based on C3 (Hsa)
- c3.S (complement C3 S homeolog): marker via orthology, IEA based on C3 (Hsa)
- c5.L (complement C5 L homeolog): marker via orthology, IEA based on C5 (Hsa)
- cfb.L (complement factor B L homeolog): marker via orthology, IEA based on CFB (Hsa)
- cfb.S (complement factor B S homeolog): marker via orthology, IEA based on CFB (Hsa)
- cfp.L (complement factor properdin L homeolog): marker via orthology, IEA based on CFP (Hsa)
- f2.L (coagulation factor II, thrombin L homeolog): implicated via orthology, IEA based on F2 (Hsa)
- f2.S (coagulation factor II, thrombin S homeolog): implicated via orthology, IEA based on F2 (Hsa)
- hmox1.L (heme oxygenase 1 L homeolog): implicated via orthology, IEA based on HMOX1 (Hsa)
- hmox1.S (heme oxygenase 1 S homeolog): implicated via orthology, IEA based on HMOX1 (Hsa)
- ifng.L (interferon gamma L homeolog): implicated via orthology, IEA based on IFNG (Hsa)
- ifng.S (interferon gamma S homeolog): implicated via orthology, IEA based on IFNG (Hsa)
- il10.L (interleukin 10 L homeolog): implicated via orthology, IEA based on IL10 (Hsa)
- il10.S (interleukin 10 S homeolog): implicated via orthology, IEA based on IL10 (Hsa)
- lman1.L (lectin, mannose binding 1 L homeolog): implicated via orthology, IEA based on LMAN1 (Hsa)
- lman1.S (lectin, mannose binding 1 S homeolog): implicated via orthology, IEA based on LMAN1 (Hsa)
- mcfd2.L (multiple coagulation factor deficiency 2 L homeolog): implicated via orthology, IEA based on MCFD2 (Hsa)
- mthfr.L (methylenetetrahydrofolate reductase (NAD(P)H) L homeolog): implicated via orthology, IEA based on MTHFR (Hsa)
- mthfr.S (methylenetetrahydrofolate reductase (NAD(P)H) S homeolog): implicated via orthology, IEA based on MTHFR (Hsa)
- plat.L (plasminogen activator, tissue L homeolog): implicated via orthology, IEA based on PLAT (Hsa)
- tgfb1.L (transforming growth factor beta 1 L homeolog): implicated via orthology, IEA based on TGFB1 (Hsa)
- tgfb1.S (transforming growth factor beta 1 S homeolog): implicated via orthology, IEA based on TGFB1 (Hsa)
